Set: TG(20:0/20:1(11Z)/18:2(9Z,12Z))
Species: Homo sapiens
Database: Harmonizome dataset HMDB Metabolites of Enzymes
Link: http://www.hmdb.ca/metabolites/HMDB45774
Set type: metabolite
Association: protein-metabolite associations by manual literature curation
Measurement: association by literature curation

Genes (34):
- APOA1 (apolipoprotein A1)
- APOA4 (apolipoprotein A4)
- APOA5 (apolipoprotein A5)
- APOB (apolipoprotein B)
- APOC3 (apolipoprotein C3)
- APOE (apolipoprotein E)
- CD36 (CD36 molecule (CD36 blood group))
- CEL (carboxyl ester lipase)
- CES1 (carboxylesterase 1)
- CETP (cholesteryl ester transfer protein)
- CPT1A (carnitine palmitoyltransferase 1A)
- CPT1B (carnitine palmitoyltransferase 1B)
- CPT2 (carnitine palmitoyltransferase 2)
- DGAT1 (diacylglycerol O-acyltransferase 1)
- DGAT2 (diacylglycerol O-acyltransferase 2)
- LIPA (lipase A, lysosomal acid type)
- LIPC (lipase C, hepatic type)
- LIPE (lipase E, hormone sensitive type)
- LIPF (lipase F, gastric type)
- LIPG (lipase G, endothelial type)
- LPL (lipoprotein lipase)
- MGLL (monoglyceride lipase)
- MOGAT1 (monoacylglycerol O-acyltransferase 1)
- MOGAT2 (monoacylglycerol O-acyltransferase 2)
- MOGAT3 (monoacylglycerol O-acyltransferase 3)
- MTTP (microsomal triglyceride transfer protein)
- P4HB (prolyl 4-hydroxylase subunit beta)
- PLB1 (phospholipase B1)
- PNLIP (pancreatic lipase)
- PNLIPRP1 (pancreatic lipase related protein 1)
- PNLIPRP2 (pancreatic lipase related protein 2 (gene/pseudogene))
- PNPLA3 (patatin like domain 3, 1-acylglycerol-3-phosphate O-acyltransferase)
- PNPLA4 (patatin like domain 4, phospholipase and triacylglycerol lipase)
- SLC27A1 (solute carrier family 27 member 1)
